Set: Neoplasm Metastasis (part 2 of 2)
Species: Homo sapiens
Database: Harmonizome dataset DisGeNET Gene-Phenotype Associations
Link: https://www.disgenet.org/browser/0/1/0/C0027627
Set type: phenotype
Association: gene-phenotype associations curated from genetic association studies
Measurement: genetic association by data aggregation from genome-wide association and other genetic association studies

Genes, continued:
MAN2A1 MAOA MAP1B MAP1LC3B MAP2 MAP2K1 MAP2K2 MAP2K3 MAP2K4 MAP2K5 MAP2K6 MAP2K7 MAP3K1 MAP3K11 MAP3K14 MAP3K2 MAP3K20 MAP3K21 MAP3K4 MAP3K5 MAP3K7 MAP3K7CL MAP3K8 MAP3K9 MAP4
MAP4K3 MAP4K4 MAPK1 MAPK12 MAPK13 MAPK14 MAPK3 MAPK6 MAPK7 MAPK8 MAPK8IP1 MAPK8IP2 MAPK9 MAPKAP1 MAPT MARCHF1 MARCHF5 MARCHF7 MARCHF8 MARCKS MARCKSL1 MARCO MARK1 MARK2 MARK4
MASTL MAT1A MAT2A MAT2B MAX MAZ MB MBD1 MBD2 MBD3 MBD4 MBL2 MBNL1 MBNL2 MBOAT4 MBTD1 MBTPS1 MC1R MCAM MCAT MCC MCL1 MCM10 MCM2 MCM5
MCM7 MCPH1 MCRS1 MCTS1 MCU MCUR1 MDC1 MDGA1 MDK MDM2 MDM4 ME1 MECOM MECP2 MECR MED1 MED12 MED15 MED19 MED23 MED27 MED28 MEDAG MEF2A MEF2B
MEF2D MEGF6 MEIS1 MEIS2 MELK MELTF MEN1 MERTK MEST MET METTL13 METTL14 METTL3 METTL8 MFAP1 MFAP3 MFAP3L MFAP5 MFF MFGE8 MFN1 MFN2 MFSD2A MGAT3 MGAT5
MGLL MGMT MGP MIA MIA2 MIA3 MIB1 MICA MICAL2 MICALL2 MICB MIEN1 MIER3 MIF MIIP MIMS2 MINDY4 MIP MIPOL1 MITF MKI67 MKNK1 MKS1 MLANA MLF2
MLH1 MLLT10 MLLT11 MLXIP MLXIPL MMD MME MMEL1 MMP1 MMP10 MMP11 MMP12 MMP13 MMP14 MMP15 MMP16 MMP17 MMP19 MMP2 MMP21 MMP23B MMP24 MMP25 MMP26 MMP27
MMP28 MMP3 MMP7 MMP8 MMP9 MMRN1 MMRN2 MMUT MNX1 MOAP1 MOB1A MOCOS MOK MORC2 MOSPD2 MPC1 MPEG1 MPHOSPH8 MPL MPO MPRIP MPZ MPZL1 MRC1 MRC2
MRE11 MRGPRX1 MRGPRX3 MRGPRX4 MRI1 MRPL28 MRPL40 MRPL41 MRPL58 MRPS23 MRPS30 MRTFA MS4A1 MS4A4A MSANTD3 MSC MSH2 MSH3 MSH6 MSI1 MSI2 MSLN MSMB MSMP MSN
MSR1 MSRA MSRB1 MSRB3 MST1 MST1R MSTN MSX1 MSX2 MT-CO2 MT-ND6 MT1A MT1B MT1E MT1G MT1H MT1M MT1X MT3 MTA1 MTA2 MTA3 MTAP MTBP MTDH
MTF1 MTFP1 MTG1 MTHFD1 MTHFD2 MTHFR MTMR2 MTMR3 MTNR1A MTOR MTPAP MTSS1 MTTP MTUS1 MUC1 MUC12 MUC13 MUC15 MUC16 MUC2 MUC20 MUC4 MUC5AC MUC5B MUC6
MUCL1 MUL1 MUS81 MVD MVP MXD1 MXI1 MYB MYBBP1A MYBL2 MYBPH MYC MYCBP MYCBPAP MYCL MYCN MYCT1 MYD88 MYDGF MYEOV MYH10 MYH11 MYH14 MYH2 MYH6
MYH9 MYL12A MYL12B MYL4 MYL5 MYL9 MYLIP MYLK MYO10 MYO18B MYO1B MYO1C MYO1E MYO1G MYO5A MYO6 MYO7A MYO9B MYOCD MYOD1 MYOF MYOG MYOM2 MYOT MYOZ2
MYSM1 MZF1 N4BP2L1 NAA10 NAA25 NAAA NAB2 NACC1 NAGK NAIP NAMPT NANOG NANOGP8 NANOS1 NANOS2 NANS NAP1L1 NAPSA NAT10 NAT2 NAV2 NAXE NBEAL1 NBEAL2 NBN
NCAM1 NCAPG2 NCF2 NCK1 NCKAP1 NCKIPSD NCOA1 NCOA2 NCOA3 NCOA4 NCOR1 NCR1 NCR3LG1 NCS1 NDC80 NDFIP1 NDN NDP NDRG1 NDRG2 NDRG3 NDRG4 NDST1 NDST4 NDUFA13
NDUFB6 NECTIN1 NECTIN2 NECTIN3 NECTIN4 NEDD1 NEDD4 NEDD4L NEDD8 NEDD9 NEFL NEFM NEK2 NEK4 NEK6 NELFE NELL1 NELL2 NENF NEO1 NES NET1 NETO2 NEU1 NEU3
NEURL1 NEUROD1 NEUROG1 NEXN NF2 NFASC NFAT5 NFATC1 NFATC2 NFE2L2 NFE2L3 NFIB NFIX NFKB1 NFKBIA NFKBIB NGF NGFR NHERF1 NHERF2 NHLH1 NHS NHSL3 NIBAN1 NID1
NID2 NIN NINJ1 NINL NISCH NKAP NKD2 NKIRAS2 NKX2-1 NKX2-2 NKX3-1 NKX3-2 NLK NLRC3 NLRP1 NLRP2 NLRP3 NLRP6 NLRX1 NMBR NME1 NME1-NME2 NME2 NME3 NME9
NMI NMS NMU NNAT NNMT NNT NOB1 NOC2L NOD2 NODAL NOG NONO NOP14 NOP2 NOS1 NOS2 NOS3 NOTCH1 NOTCH2 NOTCH3 NOTCH4 NOX1 NOX3 NOX4 NOX5
NPAS2 NPC1 NPEPPS NPM1 NPNT NPPA NPPC NPR1 NPR3 NPTN NPTX1 NPTX2 NPY NPY2R NQO1 NQO2 NR0B1 NR0B2 NR1H2 NR1H4 NR1I2 NR1I3 NR2C2 NR2E3 NR2F1
NR2F2 NR2F6 NR3C1 NR3C2 NR4A1 NR4A2 NR4A3 NR5A2 NRAS NRF1 NRG1 NRG2 NRP1 NRP2 NSD1 NSD2 NSG2 NSMCE2 NSUN5 NSUN6 NT5C NT5C1A NT5C2 NT5E NTF3
NTN1 NTN4 NTNG1 NTRK1 NTRK2 NTRK3 NTS NTSR1 NUAK1 NUBP1 NUBPL NUCB2 NUCLEOLIN NUDCD1 NUDT1 NUDT2 NUDT21 NUDT5 NUMB NUMBL NUP153 NUP37 NUP58 NUP62 NUP93
NUPR1 NUS1 NUSAP1 NXF1 NXPE4 NXT1 NYX OAT OBP2A OBSCN OC90 OCIAD1 OCIAD2 OCLN OCM ODAM ODC1 OGDHL OGFR OGG1 OGN OGT OIP5 OLA1 OLFM1
OLFM4 OLFML3 OLIG2 OLR1 OMP ONECUT1 ONECUT2 OPA1 OPCML OPN1LW OPN1MW OPN1MW2 OPN3 OPRD1 OPRM1 OPRPN OPTN OR51E1 OR51E2 ORAI1 ORM2 OSBP OSBP2 OSBPL7 OSCP1
OSM OSMR OTOR OTUB1 OTUB2 OTUD1 OTUD4 OTUD7B OTX1 OVGP1 OVOL2 OXER1 OXSR1 P2RX4 P2RX5 P2RX6 P2RX7 P2RY1 P2RY10 P2RY12 P2RY2 P2RY4 P2RY6 P4HA1 P4HA2
P4HA3 P4HB PA2G4 PACC1 PADI1 PADI2 PADI4 PAEP PAF1 PAFAH1B1 PAFAH1B2 PAG1 PAGE5 PAH PAK1 PAK2 PAK4 PAK5 PAK6 PALD1 PALLD PALM2AKAP2 PANX1 PAPOLA PAPPA
PAPSS2 PAQR3 PAQR4 PARD3 PARD6A PARG PARK7 PARN PARP1 PARP10 PARP12 PARP14 PARP3 PARP6 PARVA PARVB PAWR PAX2 PAX3 PAX5 PAX6 PAX7 PAX8 PAX9 PAXIP1
PBK PBOV1 PBRM1 PBX1 PBX3 PBXIP1 PC PCBP1 PCBP2 PCBP4 PCDH10 PCDH17 PCDH7 PCDH8 PCDH9 PCDHB9 PCDHGA9 PCDHGC3 PCGF2 PCK2 PCLAF PCM1 PCMT1 PCNA PCNT
PCSK1 PCSK2 PCSK6 PCSK9 PDAP1 PDC PDCD1 PDCD1LG2 PDCD2 PDCD4 PDCD5 PDCD6 PDCD6IP PDCD7 PDE3B PDE4A PDE4D PDE5A PDGFA PDGFB PDGFD PDGFRA PDGFRB PDHX PDIA2
PDIA4 PDIA6 PDIK1L PDK1 PDK4 PDLIM1 PDLIM3 PDLIM5 PDLIM7 PDPK1 PDPN PDRG1 PDSS2 PDX1 PDXP PDZK1 PDZK1IP1 PEA15 PEAK1 PEBP1 PEBP4 PECAM1 PEDS1 PEDS1-UBE2V1 PEG10
PELI2 PELO PELP1 PER1 PER2 PER3 PERP PF4 PF4V1 PFDN1 PFDN4 PFKFB3 PFKFB4 PFKP PFN1 PFN2 PGAM1 PGD PGF PGK1 PGP PGPEP1 PGR PGRMC1 PGRMC2
PHB1 PHB2 PHF8 PHGDH PHGR1 PHIP PHKB PHLDA1 PHLDA2 PHLDB2 PHLPP1 PHLPP2 PHOX2B PHPT1 PI4KA PIAS1 PIAS3 PIAS4 PIGR PIK3C2B PIK3C3 PIK3CA PIK3CB PIK3CD PIK3CG
PIK3R1 PIK3R2 PIK3R3 PIK3R4 PIK3R5 PIKFYVE PIM1 PIM2 PIM3 PIN1 PINX1 PIP PIP4K2A PIP4K2B PIP5K1C PIR PITPNA PITPNC1 PITPNM1 PITPNM3 PITX1 PITX2 PIWIL1 PIWIL2 PIWIL3
PIWIL4 PKD1 PKD2 PKHD1L1 PKLR PKM PKMYT1 PKN1 PKN2 PKN3 PKNOX1 PKP1 PKP2 PKP3 PKP4 PLA2G10 PLA2G1B PLA2G2A PLA2G4A PLA2G5 PLA2G6 PLA2G7 PLA2R1 PLAAT3 PLAAT4
PLAC1 PLAC8 PLAG1 PLAGL1 PLAGL2 PLAT PLAU PLAUR PLB1 PLCB4 PLCD1 PLCE1 PLCG1 PLD1 PLD2 PLEC PLEK2 PLEKHA5 PLEKHG5 PLG PLIN5 PLK1 PLK3 PLK4 PLN
PLOD1 PLOD2 PLOD3 PLP2 PLPP1 PLPP5 PLRG1 PLS3 PLXDC1 PLXNA1 PLXNB1 PLXNB3 PLXNC1 PLXND1 PMAIP1 PMEL PMEPA1 PML PMP22 PMS2 PNKD PNMA1 PNO1 PNPLA2 PNPO
PODXL POFUT1 POFUT3 POFUT4 POLD1 POLD3 POLDIP2 POLE POLH POLI POLK POLR1D POM121 POMC PON1 PON2 PON3 POPDC1 POPDC3 POSTN POT1 POTEF POTEG POTEM POU1F1
POU2F1 POU2F2 POU3F2 POU3F3 POU3F4 POU5F1 PPA1 PPARA PPARD PPARG PPARGC1A PPBP PPFIA1 PPIA PPIG PPIL2 PPL PPM1A PPM1B PPM1D PPM1F PPM1H PPP1CA PPP1CB PPP1R10
PPP1R11 PPP1R12A PPP1R12B PPP1R12C PPP1R13B PPP1R13L PPP1R14A PPP1R14C PPP1R16B PPP1R1A PPP1R26 PPP1R2C PPP1R3A PPP1R7 PPP1R8 PPP1R9B PPP2CA PPP2CB PPP2R1A PPP2R2A PPP2R2C PPP2R2D PPP3CA PPP4C PPP6R2
PPRC1 PPT1 PPWD1 PPY PQBP1 PRAF2 PRAME PRAP1 PRB1 PRB2 PRC1 PRCC PRCP PRDM1 PRDM14 PRDM16 PRDM2 PRDM8 PRDX1 PRDX2 PRDX3 PRDX4 PRDX6 PREX1 PRG2
PRH1 PRH2 PRIMA1 PRKAA1 PRKAA2 PRKAB1 PRKAB2 PRKACG PRKAR1A PRKAR2B PRKCA PRKCB PRKCD PRKCE PRKCI PRKCZ PRKD1 PRKD3 PRKDC PRKN PRL PRLR PRMT1 PRMT5 PRMT7
PRMT9 PRND PRNP PROC PROCR PROK1 PROM1 PROS1 PROX1 PRP4K PRPF31 PRPF38B PRPH2 PRPS2 PRR11 PRR14 PRRT2 PRRX1 PRSS1 PRSS2 PRSS21 PRSS22 PRSS3 PRSS50 PRSS55
PRSS58 PRSS8 PRTN3 PRUNE1 PRUNE2 PSAP PSAT1 PSCA PSEN1 PSG2 PSIP1 PSMA5 PSMA7 PSMB10 PSMB8 PSMB9 PSMC3IP PSMD10 PSMD14 PSMD2 PSMD4 PSMD8 PSMD9 PSME3 PSMG2
PSPC1 PTAFR PTBP1 PTBP3 PTCH1 PTCHD3 PTEN PTGDR2 PTGDS PTGER3 PTGER4 PTGES PTGES3 PTGS1 PTGS2 PTH PTH1R PTHLH PTK2 PTK2B PTK6 PTK7 PTN PTOV1 PTP4A1
PTP4A2 PTP4A3 PTPA PTPN1 PTPN11 PTPN12 PTPN13 PTPN14 PTPN18 PTPN3 PTPN6 PTPN7 PTPN9 PTPRA PTPRB PTPRC PTPRF PTPRG PTPRJ PTPRM PTPRR PTPRS PTPRT PTPRU PTPRZ1
PTRH2 PTTG1 PTTG1IP PTX3 PUF60 PVR PXDN PXN PYCARD PYCR1 PYGB PYGM PYGO2 QKI QPCT QRSL1 QSOX1 RAB11B RAB11FIP1 RAB11FIP2 RAB11FIP3 RAB11FIP4 RAB14 RAB17 RAB18
RAB1A RAB1B RAB22A RAB23 RAB24 RAB25 RAB27A RAB27B RAB31 RAB32 RAB37 RAB38 RAB3A RAB3D RAB3GAP2 RAB40B RAB5A RAB6A RAB6B RAB7A RAB7B RAB8A RABGEF1 RAC1 RAC2
RAC3 RACGAP1 RACK1 RAD18 RAD21 RAD50 RAD51 RAD51AP1 RAD51C RAD9A RAE1 RAF1 RAG1 RAG2 RAI2 RALBP1 RALYL RAMP2 RAMP3 RAN RANBP1 RANBP9 RANGAP1 RAP1A RAP1B
RAP1GAP RAP2A RAP2B RAP2C RAPGEF3 RAPGEF4 RAPGEF5 RAPH1 RARA RARB RARG RARRES1 RARRES2 RASA1 RASAL2 RASD1 RASGRF1 RASGRF2 RASGRP2 RASGRP3 RASSF1 RASSF10 RASSF2 RASSF5 RASSF6
RASSF8 RB1 RB1CC1 RBAK RBBP6 RBBP8 RBFOX2 RBL2 RBM10 RBM14 RBM14-RBM4 RBM3 RBM38 RBM4 RBM47 RBM5 RBM8A RBMS3 RBP2 RBX1 RCAN1 RCBTB1 RCC2 RCE1 RCHY1
RCN1 RCOR1 RCOR3 RDH10 RDH11 RDX REC8 RECK RECQL RECQL4 REEP5 REEP6 REG1A REG3A REG4 RELA RELN REM1 REN RENBP REPIN1 RER1 RERG REST RET
RETN RETREG1 RETREG2 REV3L REXO1 RFC3 RGCC RGMB RGN RGS1 RGS11 RGS16 RGS17 RGS19 RGS2 RGS22 RGS4 RGS5 RGS6 RHBDD1 RHBDF1 RHBDF2 RHCG RHD RHEB
RHO RHOA RHOB RHOBTB2 RHOC RHOG RHOH RHOJ RICTOR RIGI RILPL2 RIN1 RIOK1 RIOK3 RIOX1 RIOX2 RIPK1 RIPK2 RIPK3 RIT1 RLN2 RMC1 RMDN1 RMDN2 RMDN3
RNASE1 RNASE3 RNASEH1 RNASEH2C RNASEL RNASET2 RND1 RND3 RNF111 RNF125 RNF128 RNF144A RNF17 RNF183 RNF185 RNF187 RNF19A RNF2 RNF213 RNF38 RNF41 RNF43 RNF6 RNF7 RNH1
ROBO1 ROBO3 ROBO4 ROCK1 ROCK2 ROMO1 ROPN1L ROR1 ROR2 RORB RORC ROS1 RPA1 RPAIN RPE65 RPGR RPL10 RPL13 RPL17 RPL17-C18orf32 RPL22L1 RPL23 RPL29 RPL34 RPL36A
RPL39 RPLP1 RPN2 RPRD1A RPRD1B RPS12 RPS15 RPS15A RPS19 RPS27 RPS27A RPS6KA1 RPS6KA3 RPS6KA4 RPS6KA5 RPS6KA6 RPS7 RPSA RRAD RRAS RRAS2 RREB1 RRM1 RRM2 RRM2B
RRP1B RSF1 RSPO1 RSPO2 RSPO3 RSU1 RTKN RTKN2 RTL1 RTN4R RTRAF RUFY3 RUNDC3B RUNX1 RUNX1T1 RUNX2 RUNX3 RUSC1 RUSC2 RWDD3 RWDD4 RXFP1 RXRA RXRB RXRG
RYBP RYR2 S100A1 S100A10 S100A11 S100A13 S100A14 S100A16 S100A2 S100A3 S100A4 S100A6 S100A7 S100A7A S100A8 S100A9 S100B S1PR1 S1PR2 S1PR3 SAA1 SAA2 SACK1A SACK1B SACK1D
SACK1H SACM1L SAFB SAG SALL1 SALL2 SALL4 SAMD1 SAMHD1 SAR1B SARDH SARS1 SARS2 SART1 SART3 SASH1 SAT1 SATB1 SATB2 SBF1 SBSN SCAF1 SCAF11 SCAI SCAMP1
SCAND3 SCARA3 SCARA5 SCD SCGB1A1 SCGB2A1 SCGB2A2 SCGB3A1 SCIN SCLY SCN4B SCN5A SCNN1B SCO2 SCTR SCUBE2 SCYL1 SDC1 SDC2 SDC3 SDC4 SDCBP SDF2 SDF4 SDHA
SDHAF2 SDHB SDHC SDHD SDR9C7 SDS SEC14L2 SEC16A SEC23A SEC62 SELE SELENBP1 SELENOK SELL SELP SELPLG SEM1 SEMA3A SEMA3B SEMA3C SEMA3D SEMA3E SEMA3F SEMA3G SEMA4A
SEMA4B SEMA4C SEMA4D SEMA5A SEMA6A SEMA7A SEMG1 SENP1 SENP2 SENP3 SENP7 SEPTIN4 SEPTIN9 SERBP1 SERPINA1 SERPINA3 SERPINA4 SERPINA5 SERPINA7 SERPINB1 SERPINB2 SERPINB4 SERPINB5 SERPINB6 SERPINB9
SERPINC1 SERPINE1 SERPINE2 SERPINF1 SERPING1 SERPINH1 SERTAD1 SESN2 SET SETBP1 SETD1A SETD1B SETD2 SETD3 SETD7 SETDB1 SETDB2 SF3B1 SF3B4 SFMBT2 SFN SFRP1 SFRP2 SFRP4 SFRP5
SFTPA1 SFTPA2 SFTPB SFTPC SFTPD SFXN1 SGCB SGCG SGK1 SGK3 SGMS2 SGPL1 SGPP1 SGSM1 SGSM2 SGSM3 SH2B1 SH2D1A SH3BGRL SH3BGRL3 SH3BP1 SH3BP4 SH3GL1 SH3GL2 SH3GL3
SH3GLB1 SH3GLB2 SH3PXD2A SHARPIN SHC1 SHC3 SHCBP1 SHH SHISA3 SHMT1 SHOC2 SHQ1 SHROOM2 SHROOM3 SI SIAH2 SIGIRR SIGLEC1 SIGLEC10 SIGLEC7 SIGLEC8 SIK1 SIK2 SIK3 SIL1
SIM1 SIM2 SIN3A SIN3B SIPA1 SIRPA SIRT1 SIRT2 SIRT3 SIRT4 SIRT6 SIRT7 SIVA1 SIX1 SIX2 SIX3 SIX4 SIX6 SKA1 SKA2 SKA3 SKAP2 SKI SKP1 SKP2
SLAIN2 SLAMF7 SLBP SLC12A2 SLC12A3 SLC12A4 SLC12A5 SLC12A9 SLC16A1 SLC16A3 SLC16A4 SLC19A1 SLC19A2 SLC1A1 SLC1A3 SLC1A5 SLC20A1 SLC22A1 SLC22A2 SLC22A3 SLC25A21 SLC25A22 SLC25A24 SLC25A3 SLC25A5
SLC26A2 SLC26A4 SLC28A1 SLC2A1 SLC2A2 SLC2A3 SLC2A4 SLC2A4RG SLC30A4 SLC34A2 SLC35F2 SLC37A1 SLC38A1 SLC38A3 SLC38A7 SLC39A10 SLC39A14 SLC39A4 SLC39A6 SLC39A7 SLC39A8 SLC3A2 SLC44A1 SLC45A3 SLC46A3
SLC4A4 SLC4A7 SLC4A9 SLC52A1 SLC52A2 SLC5A5 SLC60A1 SLC6A12 SLC6A14 SLC6A2 SLC6A5 SLC6A8 SLC7A1 SLC7A11 SLC7A5 SLC8A1 SLC9A1 SLCO1B3 SLCO2B1 SLCO4A1 SLCO6A1 SLIT1 SLIT2 SLIT3 SLITRK3
SLK SLN SLPI SLURP1 SMAD1 SMAD2 SMAD3 SMAD4 SMAD6 SMAD7 SMAGP SMARCA1 SMARCA4 SMARCA5 SMARCAD1 SMARCB1 SMARCC1 SMARCE1 SMC1A SMC4 SMCP SMG1 SMN1 SMN2 SMO
SMOC2 SMPD1 SMPD3 SMR3B SMS SMUG1 SMURF1 SMURF2 SMYD3 SNAI1 SNAI2 SNAI3 SNCA SNCB SNCG SND1 SNED1 SNPH SNRK SNRNP40 SNRPF SNTA1 SNX27 SNX5 SNX6
SNX9 SOAT1 SOAT2 SOCS1 SOCS2 SOCS3 SOCS4 SOCS5 SOCS6 SOD1 SOD2 SOHLH2 SORBS1 SORBS2 SORBS3 SORD SOS1 SOST SOSTDC1 SOX10 SOX11 SOX12 SOX17 SOX18 SOX2
SOX3 SOX30 SOX4 SOX5 SOX6 SOX7 SOX8 SOX9 SP1 SP7 SPA17 SPAAR SPAG4 SPAG5 SPAG9 SPAM1 SPANXA1 SPANXA2 SPANXB1 SPANXC SPARC SPARCL1 SPART SPATA19 SPATA2
SPC25 SPDEF SPG7 SPHK1 SPHK2 SPIN1 SPINK1 SPINK13 SPINK4 SPINK6 SPINK7 SPINT1 SPINT2 SPMAP2 SPNS2 SPOCD1 SPOCK1 SPOCK2 SPON2 SPOP SPP1 SPPL3 SPRED2 SPRR2A SPRTN
SPRY1 SPRY2 SPRY4 SPSB3 SPTAN1 SPTBN1 SPZ1 SQLE SQSTM1 SRA1 SRC SRCIN1 SRD5A2 SREBF1 SREBF2 SRF SRGAP2 SRGN SRI SRPK1 SRPK2 SRPX SRPX2 SRRM2 SRRM3
SRSF1 SRSF2 SRSF3 SRSF5 SRSF6 SRY SS18 SS18L1 SSBP1 SSH1 SSH3 SSRP1 SST SSTR1 SSTR2 SSTR4 SSTR5 SSX1 SSX2 SSX2B SSX2IP ST13 ST14 ST3GAL1 ST3GAL2
ST3GAL3 ST3GAL4 ST6GAL1 ST6GALNAC1 ST6GALNAC2 ST6GALNAC4 ST6GALNAC5 ST7L ST8SIA1 ST8SIA2 ST8SIA4 STAB1 STAB2 STAG2 STAM2 STAMBP STARD13 STARD8 STAT1 STAT3 STAT4 STAT5A STAT5B STAT6 STC1
STC2 STEAP1 STEAP4 STIM1 STIM2 STING1 STIP1 STK11 STK17A STK17B STK26 STK3 STK32B STK33 STK38 STK38L STK39 STMN1 STMN3 STOM STOML2 STON2 STPG4 STRA6 STRAP
STRIP2 STRN4 STS STUB1 STX1A STX2 STYK1 STYX SUB1 SUDS3 SUGP1 SULF1 SULF2 SULT1A1 SULT1A2 SULT1E1 SUMO1 SUPT5H SUSD2 SUV39H1 SUV39H2 SUZ12 SVEP1 SVIL SYBU
SYK SYNE1 SYNE2 SYNE3 SYNJ2 SYNJ2BP SYNM SYNPO2 SYP SYT1 SYT13 SYT4 SYT7 SYT8 SYTL2 SYVN1 TAAR1 TAAR5 TAB3 TAC1 TACC1 TACC3 TACR1 TACR2 TACSTD2
TAF4 TAFA5 TAFAZZIN TAGLN TAGLN2 TAL1 TAOK3 TAP1 TAPBP TARBP2 TARDBP TAS2R13 TAS2R38 TAT TATDN1 TBC1D16 TBC1D9 TBCB TBK1 TBL1XR1 TBL1Y TBPL1 TBX1 TBX2 TBX21
TBX3 TBX4 TBX5 TBXA2R TBXAS1 TCEA1 TCF12 TCF21 TCF3 TCF4 TCF7 TCF7L2 TCHP TCIM TCIRG1 TCL1A TCL1B TCN1 TCOF1 TCP1 TDO2 TDP1 TEAD1 TEAD2 TEAD4
TEF TEK TELO2 TENM1 TENM3 TENT5C TERF1 TERF2 TERF2IP TERT TES TESC TET1 TET2 TEX101 TEX11 TF TFAP2A TFAP2B TFAP2C TFAP4 TFCP2 TFDP1 TFE3 TFEB
TFF1 TFF2 TFF3 TFIP11 TFPI TFPI2 TFRC TG TGFA TGFB1 TGFB1I1 TGFB2 TGFB3 TGFBI TGFBR1 TGFBR2 TGFBR3 TGFBRAP1 TGIF1 TGIF2 TGM2 TGM3 TGOLN2 TH THAP11
THBD THBS1 THBS2 THBS3 THBS4 THOC1 THPO THRA THRB THRSP THUMPD1 THY1 TIA1 TIAM1 TIAM2 TICAM2 TIE1 TIGAR TIGIT TIMD4 TIMELESS TIMM44 TIMM8A TIMMDC1 TIMP1
TIMP2 TIMP3 TIMP4 TINAG TINAGL1 TINCR TIPE1 TIPE2 TIPE3 TIPRL TJP1 TK1 TKT TKTL1 TLCD3A TLE1 TLE3 TLE5 TLK1 TLN1 TLR1 TLR2 TLR3 TLR4 TLR5
TLR7 TLR8 TLR9 TM4SF1 TM4SF5 TM7SF2 TMBIM4 TMBIM6 TMED10 TMED3 TMED7 TMED7-TICAM2 TMED9 TMEFF2 TMEM100 TMEM106A TMEM106B TMEM119 TMEM126A TMEM14A TMEM158 TMEM176A TMEM207 TMEM238L TMEM31
TMEM41A TMEM45B TMEM52B TMEM88 TMEM8B TMEM9 TMEM97 TMIGD3 TMOD3 TMOD4 TMPO TMPRSS11A TMPRSS11D TMPRSS13 TMPRSS15 TMPRSS2 TMPRSS3 TMPRSS4 TMPRSS6 TMSB10 TMSB15A TMSB4X TMT1B TMUB1 TNC
TNF TNFAIP1 TNFAIP2 TNFAIP3 TNFAIP6 TNFAIP8 TNFRSF10A TNFRSF10B TNFRSF10C TNFRSF11A TNFRSF11B TNFRSF12A TNFRSF14 TNFRSF17 TNFRSF1A TNFRSF1B TNFRSF21 TNFRSF25 TNFRSF4 TNFRSF6B TNFRSF8 TNFRSF9 TNFSF10 TNFSF11 TNFSF12
TNFSF12-TNFSF13 TNFSF13 TNFSF13B TNFSF14 TNFSF4 TNFSF9 TNK2 TNKS TNN TNNC1 TNNI2 TNNT1 TNS3 TNS4 TOB1 TOMM20 TOMM34 TOP1 TOP2A TOPBP1 TOPORS TOX3 TOX4 TP53 TP53BP1
TP53BP2 TP53I11 TP53I3 TP53INP1 TP53RK TP63 TP73 TPBG TPCN1 TPD52 TPD52L2 TPI1 TPM1 TPM2 TPM3 TPM4 TPMT TPO TPP1 TPPP3 TPT1 TPX2 TRA2B TRAF1 TRAF2
TRAF3 TRAF4 TRAF5 TRAF6 TRAIP TRAM1 TRAM2 TRAP TRAP1 TRAPPC9 TRAT1 TREM1 TREM2 TREX1 TRIB1 TRIB3 TRIM11 TRIM13 TRIM14 TRIM16 TRIM2 TRIM21 TRIM22 TRIM23 TRIM24
TRIM25 TRIM27 TRIM28 TRIM29 TRIM3 TRIM31 TRIM33 TRIM37 TRIM44 TRIM46 TRIM47 TRIM59 TRIM62 TRIM65 TRIM66 TRIM72 TRIO TRIOBP TRIP10 TRIP13 TRIP4 TRIP6 TRIT1 TRMO TRO
TROAP TRPA1 TRPC1 TRPC4 TRPC5 TRPC6 TRPM1 TRPM2 TRPM4 TRPM7 TRPM8 TRPS1 TRPV1 TRPV2 TRPV4 TRPV5 TRPV6 TSACC TSC1 TSC2 TSG101 TSHR TSHZ1 TSLP TSPAN1
TSPAN12 TSPAN15 TSPAN2 TSPAN31 TSPAN4 TSPAN7 TSPAN8 TSPAN9 TSPO TSPYL5 TSTD1 TTC21A TTC36 TTC4 TTF1 TTK TTN TTPAL TTR TUBA1B TUBA4B TUBB TUBB3 TUBB4B TUBGCP2
TUFT1 TUG1 TUSC2 TUSC3 TUT4 TWIST1 TWIST2 TWSG1 TXN TXNDC12 TXNDC15 TXNDC5 TXNDC9 TXNIP TXNRD1 TXNRD2 TYK2 TYMP TYMS TYR TYRO3 TYRP1 U2AF2 UBA1 UBA2
UBAP2L UBASH3B UBC UBD UBE2C UBE2D1 UBE2D3 UBE2I UBE2K UBE2L3 UBE2N UBE2Q1 UBE2S UBE2T UBE2V1 UBE2V2 UBE3A UBE3C UBE4B UBL4A UBR2 UBR4 UBR5 UBR7 UCHL1
UCHL3 UCHL5 UCK2 UCN UCN3 UCP1 UCP2 UFM1 UGCG UGDH UGT1A1 UGT1A7 UGT2B15 UGT2B17 UGT8 UHRF1 UHRF2 ULK1 UMPS UNC13C UNC45A UNC50 UNC5A UNC5B UNC5C
UNC5D UPF1 UPK1A UPK1B UPK2 UPK3A UPP1 UPP2 UQCRFS1 URGCP URI1 USF1 USO1 USP1 USP11 USP14 USP17L2 USP17L24 USP17L25 USP17L26 USP17L27 USP17L28 USP17L29 USP17L30 USP18
USP21 USP22 USP25 USP26 USP28 USP3 USP37 USP39 USP4 USP43 USP44 USP46 USP47 USP5 USP6 USP6NL USP7 USP8 USP9X UTP20 UTRN UTS2 UTS2R UVRAG VAMP2
VAMP8 VANGL1 VANGL2 VASH1 VASH2 VASP VAV1 VAV2 VAV3 VBP1 VCAM1 VCAN VCL VCP VDAC1 VDR VEGFA VEGFB VEGFC VEGFD VGF VGLL4 VHL VIM VIP
VIRMA VLDLR VMP1 VPS13C VPS36 VPS37A VPS4A VPS50 VPS51 VRK1 VSIG1 VSIG4 VSNL1 VSX1 VTA1 VTCN1 VTN VWA5A VWCE VWF WARS1 WAS WASF1 WASF2 WASF3
WASHC1 WASL WDHD1 WDR1 WDR20 WDR26 WDR5 WDR77 WDTC1 WEE1 WFDC1 WFDC2 WIF1 WIPF1 WLS WNK1 WNK2 WNT1 WNT10B WNT11 WNT2 WNT2B WNT3 WNT3A WNT5A
WNT5B WNT6 WNT7A WNT7B WSB1 WT1 WTAP WWC1 WWC3 WWOX WWP1 WWTR1 XAF1 XAGE1A XAGE1B XBP1 XDH XIAP XPA XPC XPNPEP2 XPO1 XPO5 XPR1 XRCC1
XRCC2 XRCC3 XRCC5 XRCC6 XRN2 YAP1 YBEY YBX1 YBX3 YEATS4 YES1 YIPF6 YPEL3 YTHDC1 YTHDC2 YWHAE YWHAG YWHAZ YY1 YY1AP1 YY2 ZAP70 ZBED1 ZBP1 ZBTB10
ZBTB16 ZBTB20 ZBTB24 ZBTB38 ZBTB46 ZBTB7A ZC3H12A ZC3H14 ZC4H2 ZDHHC2 ZEB1 ZEB2 ZFAND4 ZFHX3 ZFP36 ZFP42 ZFP57 ZFPM2 ZFR ZFX ZFYVE9 ZG16B ZHX2 ZIC2 ZIC5
ZKSCAN1 ZKSCAN3 ZMAT1 ZMIZ1 ZMYM1 ZMYND8 ZNF143 ZNF148 ZNF154 ZNF185 ZNF217 ZNF23 ZNF253 ZNF280A ZNF281 ZNF300 ZNF322 ZNF331 ZNF350 ZNF382 ZNF395 ZNF407 ZNF436 ZNF44 ZNF488
ZNF501 ZNF516 ZNF569 ZNF609 ZNF629 ZNF652 ZNF654 ZNF668 ZNF692 ZNF703 ZNF750 ZNF763 ZNF774 ZNRD2 ZNRF3 ZSCAN1 ZSWIM7 ZUP1 ZWINT ZYX
